Organism: Xenopus tropicalis
Source: Alliance of Genome Resources disease annotations
Evidence codes: IEA electronic annotation

Associated genes (3):
- ube3a (ubiquitin protein ligase E3A (human papilloma virus E6-associated protein, Angelman syndrome)): implicated via orthology, IEA based on Ube3a (Dme)
- cyfip2 (cytoplasmic FMR1 interacting protein 2): implicated via orthology, IEA based on Cyfip (Dme)
- cyfip1 (cytoplasmic FMR1 interacting protein 1): implicated via orthology, IEA based on Cyfip (Dme)

Disease: chromosome 15q11.2 deletion syndrome
A chromosomal deletion syndrome that is characterized by intellectual disability, dysmorphic facies, psychiatric illness and autism spectrum disorder, has material basis in autosomal dominant inheritance of partial deletion of the long arm of chromosome 15.
Identifier: DOID:0060393
Synonyms: 15q11.2 microdeletion; 15q11.2 microdeletion syndrome; chromosome 15q11-q13 duplication syndrome; duplication 15q11-q13 syndrome
Parent terms: is a autosomal dominant disease; is a chromosomal deletion syndrome; is a intellectual disability
